# Natural killer T(NKT) cell, Periodontium

Organism: Homo sapiens
Source: CellMarker 2.0
Tissue: Periodontium
Condition: normal

Marker genes (1):
- KLRD1 (killer cell lectin like receptor D1): experiment (PMID 35154475)

Papers: Single-cell RNA landscape of the osteoimmunology microenvironment in periodontitis. Theranostics 2022 (PMID 35154475)
